Disease: DEVELOPMENTAL DELAY, BEHAVIORAL ABNORMALITIES, AND NEUROPSYCHIATRIC DISORDERS
Species: Rattus norvegicus
Database: Rat Genome Database disease ontology annotations
Description: This disease is characterized by mild global developmental delay and normal or variably impaired intellectual development. Most individuals have behavioral or neuropsychiatric disorders, including autism spectrum disorder (ASD), attention deficit-hyperactivity disorder (ADHD), and executive functioning deficits.
Identifier: DOID:9006518
Synonyms: DEDBANP
Parent terms: is a disease of mental health; is a Developmental Disabilities
Evidence codes: ISO sequence orthology

Genes annotated directly (1):
- Adgrl1 (adhesion G protein-coupled receptor L1): ISO from OMIM; ISO from ClinVar PMID:25741868
